# decreased IgE level

Organism: Mus musculus
Source: Mouse Genome Informatics, Mammalian Phenotype annotations of single-gene genotypes

less than normal immunoglobulin class E level

Genes whose perturbation gives this phenotype (76):
- Aicda (activation-induced cytidine deaminase): Aicda<m1Btlr>/Aicda<m1Btlr>; Aicda<m2Btlr>/Aicda<m2Btlr>
- Arhgef4 (Rho guanine nucleotide exchange factor 4): Arhgef4<tm1a(KOMP)Wtsi>/Arhgef4<tm1a(KOMP)Wtsi>
- Batf (basic leucine zipper transcription factor, ATF-like): Batf<tm1.1Ejt>/Batf<tm1.1Ejt> PMID:20421391
- Bcl3 (B cell leukemia/lymphoma 3): Bcl3<m1Btlr>/Bcl3<m1Btlr>
- C3ar1 (complement component 3a receptor 1): C3ar1<tm1Raw>/C3ar1<tm1Raw> PMID:12421977
- Card11 (caspase recruitment domain family, member 11): Card11<tm1Pngr>/Card11<tm1Pngr> PMID:12818158; Card11<tm1Xav>/Card11<tm1Xav> PMID:16751370
- Ccr4 (C-C motif chemokine receptor 4): Ccr4<tm1Pwr>/Ccr4<tm1Pwr> PMID:12154006
- Ccr6 (C-C motif chemokine receptor 6): Ccr6<tm1Lira>/Ccr6<tm1Lira> PMID:11514610
- Cd19 (CD19 antigen): Cd19<tm1(cre)Cgn>/Cd19<tm1(cre)Cgn> PMID:7543183
- Cd40 (CD40 antigen): Cd40<tm1Kik>/Cd40<tm1Kik> PMID:7534202; Cd40<tm1Arah>/Cd40<tm1Arah> PMID:11418692
- Cd40lg (CD40 ligand): Cd40lg<tm1Flv>/Cd40lg<tm1Flv> PMID:7882172; Cd40lg<tm1Imx>/Y PMID:7964465
- Chi3l1 (chitinase 3 like 1): Chi3l1<tm1Eli>/Chi3l1<tm1Eli> PMID:19414556
- Diaph1 (diaphanous related formin 1): Diaph1<M1Btlr>/Diaph1<M1Btlr>; Diaph1<M1Btlr>/Diaph1<+>
- Dock2 (dedicator of cyto-kinesis 2): Dock2<m6Btlr>/Dock2<m6Btlr>
- Ecm1 (extracellular matrix protein 1): Ecm1<tm1Bsun>/Ecm1<tm1Bsun> PMID:21217760
- F2rl1 (F2R like trypsin receptor 1): F2rl1<tm1Mslb>/F2rl1<tm1Mslb> PMID:12391252
- Fnip1 (folliculin interacting protein 1): Fnip1<LPAB.1>/Fnip1<LPAB.1> PMID:22608497
- Fpr2 (formyl peptide receptor 2): Fpr2<tm1.2Jimw>/Fpr2<tm1.2Jimw> PMID:20200280
- Fyn (Fyn proto-oncogene, Src family tyrosine kinase): Fyn<tm1Sor>/Fyn<tm1Sor> PMID:15539156; Fyn<tm1Rmp>/Fyn<tm1Rmp> PMID:11306441
- Gm40600 (predicted gene, 40600): Gm40600<em1Cya>/Gm40600<em1Cya> PMID:33987830
- Grhl3 (grainyhead like transcription factor 3): Grhl3<tm1a(EUCOMM)Wtsi>/Grhl3<+>
- Hmgn5 (high-mobility group nucleosome binding domain 5): Hmgn5<tm1.2Mbus>/Hmgn5<tm1.2Mbus> PMID:23620591; Hmgn5<tm1.2Mbus>/Y PMID:23620591
- Hoxc4 (homeobox C4): Hoxc4<tm2.1Mrc>/Hoxc4<tm2.1Mrc> PMID:19363484
- Hrh4 (histamine receptor H4): Hrh4<tm1Lex>/Hrh4<tm1Lex> PMID:16709868
- Icos (inducible T cell co-stimulator): Icos<tm1Mak>/Icos<tm1Mak> PMID:11343123; Icos<tm1Flv>/Icos<tm1Flv> PMID:11343121; Icos<tm1Shr>/Icos<tm1Shr> PMID:11343122
- Icosl (icos ligand): Icosl<tm1Cdon>/Icosl<tm1Cdon> PMID:14615582
- Ifng (interferon gamma): Ifng<tm1Ts>/Ifng<tm1Ts> PMID:9806748
- Igh (immunoglobulin heavy chain complex): Igh<tm1.2Rsky>/Igh<tm1.2Rsky> PMID:17420268; Igh<tm1Cog>/Igh<tm1Cog> PMID:12471120; Igh<tm1.1(Rr361-HBB)Aak>/Igh<tm1.1(Rr361-HBB)Aak> PMID:29907762
- Igh-7 (immunoglobulin heavy chain 7 (heavy chain of IgE)): Igh-7<tm1Lam>/Igh-7<tm1Lam> PMID:9103198; Igh-7<tm1.1Lam>/Igh-7<tm1.1Lam> PMID:9103198; Igh-7<tm1Lcwu>/Igh-7<tm1Lcwu> PMID:20458139
- Igha (immunoglobulin heavy constant alpha): Igha<tm1Grh>/Igha<tm1Grh> PMID:10072491
- Ighd (immunoglobulin heavy constant delta): Ighd<tm1Cgn>/Ighd<tm1Cgn> PMID:8418208
- Ighe (Immunoglobulin heavy constant epsilon): Ighe<M1Btlr>/Ighe<M1Btlr>
- Ighm (immunoglobulin heavy constant mu): Ighm<tm1Cgn>/Ighm<tm1Cgn> PMID:11937563
- Il13 (interleukin 13): Il4/Il13<tm3Anjm>/Il4/Il13<tm3Anjm> PMID:11745342; Il13<tm1.1Anjm>/Il13<tm1.1Anjm> PMID:9768762; Il13<tm2Anjm>/Il13<tm2Anjm> PMID:9768762; 2 more
- Il13ra1 (interleukin 13 receptor, alpha 1): Il13ra1<tm1Twy>/Y PMID:18066066
- Il17a (interleukin 17A): Il17a<tm1Yiw>/Il17a<tm1Yiw> PMID:12354389
- Il17rb (interleukin 17 receptor B): Il17rb<tm1Anjm>/Il17rb<tm1Anjm> PMID:20200518
- Il1rl1 (interleukin 1 receptor-like 1): Il1rl1<tm1Anjm>/Il1rl1<tm1Anjm> PMID:20200518
- Il21r (interleukin 21 receptor): Il21r<tm1Day>/Il21r<tm1Day> PMID:19075398
- Il2rg (interleukin 2 receptor, gamma chain): Il2rg<tm1Cgn>/Il2rg<tm1Cgn> PMID:7831294; Il2rg<tm1Cgn>/Y PMID:7831294
- Il33 (interleukin 33): Il33<tm1Aki>/Il33<tm1Aki> PMID:22331917
- Il4 (interleukin 4): Il4<tm2Nnt>/Il4<tm2Nnt> PMID:8584936; Il4/Il13<tm3Anjm>/Il4/Il13<tm3Anjm> PMID:11745342; Il4<tm1Nnt>/Il4<tm1Nnt> PMID:8906833; 9 more
- Il4ra (interleukin 4 receptor, alpha): Il4ra<tm1Sz>/Il4ra<tm1Sz> PMID:9380721; Il4ra<M1Btlr>/Il4ra<M1Btlr>; Il4ra<M2Btlr>/Il4ra<M2Btlr>
- Il5 (interleukin 5): Il5<tm1Anjm>/Il5<tm1Anjm> PMID:12150887
- Il6 (interleukin 6): Il6<tm1Poli>/Il6<tm1Poli> PMID:8666893
- Itfg2 (integrin alpha FG-GAP repeat containing 2): Itfg2<Gt(OST215121)Lex>/Itfg2<Gt(OST215121)Lex> PMID:23997217
- Lilrb4a (leukocyte immunoglobulin-like receptor, subfamily B, member 4A): Lilrb4a<tm1Eol>/Lilrb4a<tm1Eol> PMID:17761953
- Lmbr1l (limb region 1 like): Lmbr1l<m1Btlr>/Lmbr1l<m1Btlr> PMID:31073040
- Ltb4r1 (leukotriene B4 receptor 1): Ltb4r1<tm1Tksh>/Ltb4r1<tm1Tksh> PMID:16177061
- Ltbr (lymphotoxin B receptor): Ltbr<tm1Kpf>/Ltbr<tm1Kpf> PMID:14638845
- Map3k14 (mitogen-activated protein kinase kinase kinase 14): Map3k14<aly>/Map3k14<aly> PMID:16640660
- Map3k8 (mitogen-activated protein kinase kinase kinase 8): Map3k8<tm1Tmat>/Map3k8<tm1Tmat> PMID:15372110
- Mlh1 (mutL homolog 1): Mlh1<m2Btlr>/Mlh1<m2Btlr>; Mlh1<m3Btlr>/Mlh1<m3Btlr>
- Mmp9 (matrix metallopeptidase 9): Mmp9<tm1Tvu>/Mmp9<tm1Tvu> PMID:12847275
- Msh6 (mutS homolog 6): Msh6<m1Btlr>/Msh6<m1Btlr>
- Mtmr4 (myotubularin related protein 4): Mtmr4<tm1a(EUCOMM)Wtsi>/Mtmr4<+>
- Nfatc1 (nuclear factor of activated T cells, cytoplasmic, calcineurin dependent 1): Nfatc1<tm1Glm>/Nfatc1<tm2Glm> PMID:9462518
- Nfil3 (nuclear factor, interleukin 3, regulated): Nfil3<tm1Pbro>/Nfil3<tm1Pbro> PMID:20080759
- Nfkb1 (nuclear factor of kappa light polypeptide gene enhancer in B cells 1, p105): Nfkb1<tm1Bal>/Nfkb1<tm1Bal> PMID:7834752; Nfkb1<M3Btlr>/Nfkb1<M3Btlr>; Nfkb1<M3Btlr>/Nfkb1<+>; 3 more
- Pla2g10 (phospholipase A2, group X): Pla2g10<Gt712Lex>/Pla2g10<Gt712Lex> PMID:17403936
- Pou2af1 (POU domain, class 2, associating factor 1): Pou2af1<tm1Rgr>/Pou2af1<tm1Rgr> PMID:8849728
- Ptgdr2 (prostaglandin D2 receptor 2): Ptgdr2<tm1Tasa>/Ptgdr2<tm1Tasa> PMID:16888024
- Ptprc (protein tyrosine phosphatase receptor type C): Ptprc<M10Btlr>/Ptprc<M10Btlr>
- Rac2 (Rac family small GTPase 2): Rac2<M4Btlr>/Rac2<M4Btlr>
- Rel (Rel proto-oncogene, NFKB subunit): Rel<tm1Hcl>/Rel<tm1Hcl> PMID:10586083; Rel<M1Btlr>/Rel<M1Btlr>; Rel<M1Btlr>/Rel<+>
- Rxfp2 (relaxin/insulin-like family peptide receptor 2): Rxfp2<tm1a(EUCOMM)Wtsi>/Rxfp2<tm1a(EUCOMM)Wtsi>
- Sh2d1a (SH2 domain containing 1A): Sh2d1a<tm1Pls>/Sh2d1a<tm1Pls> PMID:11404475; Sh2d1a<tm1Lyin>/Sh2d1a<tm1Lyin> PMID:12966553; Sh2d1a<tm1Cpt>/Sh2d1a<tm1Cpt> PMID:11323694; 5 more
- Sharpin (SHANK-associated RH domain interacting protein): Sharpin<cpdm>/Sharpin<cpdm> PMID:10201907
- Stat6 (signal transducer and activator of transcription 6): Stat6<tm1Aki>/Stat6<tm1Aki> PMID:8602263; Stat6<tm1Gru>/Stat6<tm1Gru> PMID:8624821; Stat6<tm1Jni>/Stat6<tm1Jni> PMID:9834104; 1 more
- Swap70 (SWA-70 protein): Swap70<tm1Jess>/Swap70<tm1Jess> PMID:11500831
- Tcra-J (T cell receptor alpha, joining region): Tcra-J<tm1Tgi>/Tcra-J<tm1Tgi> PMID:12902459; Tcra-J<tm1Tgi>/Tcra-J<tm1Tgi> PMID:12669034
- Tg (thyroglobulin): Tg<m3Btlr>/Tg<m3Btlr>
- Tnfrsf13b (tumor necrosis factor receptor superfamily, member 13b): Tnfrsf13b<tm1Rjb>/Tnfrsf13b<tm1Rjb> PMID:15630136
- Trip10 (thyroid hormone receptor interactor 10): Trip10<tm1.1Geha>/Trip10<tm1.1Geha> PMID:20805498
- Vipr2 (vasoactive intestinal peptide receptor 2): Vipr2<tm1Ajh>/Vipr2<tm1Ajh> PMID:11698667
- Zfp760 (zinc finger protein 760): Zfp760<tm1a(EUCOMM)Hmgu>/Zfp760<+>

Identifier: MP:0002492
Synonyms: reduced IgE level
Parent terms: is a decreased immunoglobulin level; is a abnormal IgE level
